motor neuron apoptotic process
Macaca mulatta, Gene Ontology annotations

Any apoptotic process in a motor neuron, an efferent neuron that passes from the central nervous system or a ganglion toward or to a muscle and conducts an impulse that causes movement.

Identifier: GO:0097049
Synonyms: motoneuron apoptosis
Parent terms: is a neuron apoptotic process
Aspect: biological process
Evidence codes: IBA biological aspect of ancestor; IEA electronic annotation

Genes annotated directly (4):
- ATF2 (activating transcription factor 2): involved in, IEA
- VPS54 (VPS54 subunit of GARP complex): involved in, IEA
- FAS (Fas cell surface death receptor): involved in, IBA
- NR3C1 (nuclear receptor subfamily 3 group C member 1): involved in, IEA
